GO term: positive regulation of sodium ion export across plasma membrane
Species: Rattus norvegicus
Database: Gene Ontology annotations
Description: Any process that activates or increases the frequency, rate or extent of sodium ion export across the plasma membrane.
Identifier: GO:1903278
Synonyms: positive regulation of sodium ion export from cell; up regulation of sodium ion export from cell; up-regulation of sodium ion export from cell; upregulation of sodium ion export from cell
Parent terms: is a positive regulation of sodium ion transmembrane transport; is a regulation of sodium ion export across plasma membrane
Regulates: positively regulates sodium ion export across plasma membrane
Aspect: biological process
Evidence codes: IBA biological aspect of ancestor; IEA electronic annotation; ISO sequence orthology; ISS sequence or structural similarity

Genes annotated directly (4):
- Atp1b1 (ATPase Na+/K+ transporting subunit beta 1): involved in, IEA; ISO
- Atp1b2 (ATPase Na+/K+ transporting subunit beta 2): involved in, ISO
- Fxyd1 (FXYD domain-containing ion transport regulator 1): involved in, ISS; IBA; ISO
- Atp1b3 (ATPase Na+/K+ transporting subunit beta 3): involved in, ISO

Genes annotated directly: involved in, IBA (6):
- Fxyd2 (FXYD domain-containing ion transport regulator 2)
- Fxyd3 (FXYD domain-containing ion transport regulator 3)
- Fxyd4 (FXYD domain-containing ion transport regulator 4)
- Fxyd5 (FXYD domain-containing ion transport regulator 5)
- Fxyd6 (FXYD domain-containing ion transport regulator 6)
- Fxyd7 (FXYD domain-containing ion transport regulator 7)
